Organism: Homo sapiens
Source: Harmonizome dataset HMDB Metabolites of Enzymes
Set type: metabolite
Association: protein-metabolite associations by manual literature curation
Measurement: association by literature curation

Genes (34):
APOA1, APOA4, APOA5, APOB, APOC3, APOE, CD36, CEL, CES1, CETP, CPT1A, CPT1B, CPT2, DGAT1, DGAT2, LIPA, LIPC, LIPE, LIPF, LIPG, LPL, MGLL, MOGAT1, MOGAT2, MOGAT3,
MTTP, P4HB, PLB1, PNLIP, PNLIPRP1, PNLIPRP2, PNPLA3, PNPLA4, SLC27A1

Gene list: TG(22:1(13Z)/o-18:0/20:4(8Z,11Z,14Z,17Z))
Link: http://www.hmdb.ca/metabolites/HMDB51913
